Set: MED14
Species: Homo sapiens
Database: Harmonizome dataset NURSA Protein-Protein Interactions
Description: mediator complex subunit 14. The activation of gene transcription is a multistep process that is triggered by factors that recognize transcriptional enhancer sites in DNA. These factors work with co-activators to direct transcriptional initiation by the RNA polymerase II apparatus. The protein encoded by this gene is a subunit of the CRSP (cofactor required for SP1 activation) complex, which, along with TFIID, is required for efficient activation by SP1. This protein is also a component of other multisubunit complexes e.g. thyroid hormone receptor-(TR-) associated proteins which interact with TR and facilitate TR function on DNA templates in conjunction with initiation factors and cofactors. This protein contains a bipartite nuclear localization signal. This gene is known to escape chromosome X-inactivation. [provided by RefSeq, Jul 2008] (NCBI Entrez Gene Database, 9282)
Link: http://www.ncbi.nlm.nih.gov/gene/9282
Set type: interacting protein
Association: protein-protein associations by co-occurrence of proteins in complexes recovered using IP-MS
Measurement: protein complex by immuno-precipitation followed by mass spectrometry

Genes (9):
- MED17 (mediator complex subunit 17)
- MED1 (mediator complex subunit 1)
- MED23 (mediator complex subunit 23)
- MED27 (mediator complex subunit 27)
- MED24 (mediator complex subunit 24)
- MED20 (mediator complex subunit 20)
- MED30 (mediator complex subunit 30)
- MED12 (mediator complex subunit 12)
- MED8 (mediator complex subunit 8)
